CDK9 (cyclin dependent kinase 9)
Homo sapiens, KEA3, PhosD.All library

Content: substrates predicted by PhosD

Predicted substrates (552):
ABL1, ACVR1, ACVR1B, ACVRL1, AHR, AIRE, AKT1, ALK, AP2A2, APC, APTX, AR, ARHGEF17, ARID1A, ARIH2, ARNT, ATM, ATR, AURKA, AURKB, BARD1, BIRC3, BMI1, BMPR1A, BMX,
BPTF, BRAF, BRCA1, BTK, BTRC, BUB3, CAMK2A, CAMK2B, CAMK2G, CAMKK2, CAND1, CASK, CASKIN1, CBL, CDC7, CDK1, CDK11A, CDK12, CDK15, CDK16, CDK2, CDK4, CDK5, CDK6, CDK7,
CDK8, CDK9, CEBPZ, CHD3, CHEK1, CHEK2, CHUK, CILK1, CKAP5, CLK3, CLTC, CNOT9, COP1, COPB1, COPG1, COPS2, COPS3, COPS4, CORO1A, CPSF6, CREBBP, CSE1L, CSK, CSNK1A1, CSNK1D,
CSNK1E, CSNK1G2, CSNK2A1, CSTF1, CSTF2, CTNNB1, CTNNBL1, CUL1, CUL2, CUL3, CUL4A, CUL4B, CUL5, CUL7, CUL9, CXXC1, DAPK1, DAPK3, DAXX, DCAF1, DCAF6, DCAF7, DDB1, DNAJC13, DNMT3B,
DVL1, DVL2, DYNC1I1, DYRK1A, DYRK1B, DYRK2, E2F1, E2F4, E2F5, EED, EEF2K, EGFR, EIF2AK2, EIF2AK4, EIF3A, EIF3E, EIF3G, EIF3I, EIF3M, EIF5A, ELAVL1, ELF4, ELMO2, ELP2, EP300,
EPAS1, EPHA3, ERBB4, ERG, ESR1, ESR2, ESRRB, ETS1, ETS2, EWSR1, FGD6, FGFR1, FGFR4, FHL1, FHL2, FHL3, FHOD1, FLI1, FMNL1, FOXG1, FOXH1, FOXL2, FOXO1, FOXO3, FOXO4,
FUS, G3BP1, G3BP2, GATA3, GATA6, GPKOW, GPS1, GRK2, GRWD1, GSK3A, GSK3B, GTF2E1, GTF2E2, GTF2F1, GTF2F2, H1-1, H1-10, H1-2, HAND1, HAND2, HGS, HIF1A, HIPK1, HIPK2, HIPK3,
HIRA, HLTF, HMGB1, HNF4A, HNRNPA0, HNRNPA1, HNRNPA2B1, HNRNPAB, HNRNPD, HNRNPF, HNRNPH1, HNRNPL, HNRNPM, HNRNPR, HTATSF1, HTT, HUWE1, IGF1R, IGF2BP1, IGF2BP2, IGF2BP3, IKBKB, IKBKE, ING1, ING2,
ING4, ING5, IPO5, IPO9, IRAK4, IRF1, IRF2, IRF7, ISL1, JAK1, KAT6A, KCNH2, KDM1A, KDM2A, KDM4C, KDM5C, KDR, KIF1A, KMT2A, KMT2B, KMT2C, KMT2D, KMT2E, KPNA2, KPNA4,
KPNB1, L3MBTL1, LARP7, LATS2, LCK, LEMD3, LIMK1, LIMK2, LIMS1, LLGL1, LRRK2, LYN, MAP3K1, MAP3K14, MAP3K3, MAP3K7, MAP4K4, MAPK1, MAPK10, MAPK11, MAPK14, MAPK3, MAPK7, MAPK8, MAPK9,
MAPKAPK5, MARCHF6, MAST4, MATR3, MAX, MCM3AP, MDC1, MDM4, MGA, MID1, MIF4GD, MKRN1, MNAT1, MRPL19, MRPL24, MSL2, MTF2, MTHFSD, MTMR4, MTOR, MUL1, MYBBP1A, MYC, MYF6, MYOD1,
MYOG, NBN, NCAPG, NCOA1, NCOA2, NCOA3, NELFE, NEUROG1, NF1, NFIC, NFKB1, NLK, NOC2L, NONO, NPM1, NPM3, NR0B1, NR0B2, NR1H2, NR1I2, NR2E3, NR3C1, NR4A1, NR5A2, NSD1,
NSD2, NSD3, NUAK1, NUCLEOLIN, NUP214, NUP37, NUP43, PA2G4, PABPC1, PAN2, PAX5, PAX6, PAX8, PBK, PDLIM7, PDPK1, PDS5A, PDS5B, PER2, PER3, PGR, PHF1, PHF14, PHF20, PHF8,
PHKG2, PIAS3, PIAS4, PIK3CA, PJA1, PKN1, PLK1, PLK3, PML, POLR2A, PPARD, PPARG, PPARGC1A, PPFIA1, PPFIA4, PPFIBP1, PPIL4, PPP1R8, PPP2R1A, PPP2R2A, PPP2R2B, PPP2R2D, PPP2R5A, PPP2R5B, PPP2R5C,
PPP2R5D, PPP2R5E, PREB, PRKAA1, PRKAA2, PRKACA, PRKACB, PRKACG, PRKCA, PRKCB, PRKCD, PRKCE, PRKCI, PRKCZ, PRKD1, PRKDC, PRPF19, PSMD1, PSMD11, PSMD12, PSMD2, PSMD6, PSPC1, PTBP1, PTK2,
PUM1, RAE1, RAF1, RANBP6, RARA, RARG, RAVER1, RAVER2, RBBP4, RBBP5, RBBP6, RBBP7, RBFOX2, RBM10, RBM38, RBM39, RBX1, RCHY1, RELA, RFFL, RFWD3, RFX1, RING1, RIOK2, RMND5B,
RNF111, RNF128, RNF2, RNF20, RNF31, RNF34, RNF39, RNF8, RORA, RPA2, RPL21, RPL23A, RPL26, RPL26L1, RPL27, RPL8, RPS24, RPS4X, RPS6KC1, RUNX1, RUNX2, RUNX3, RXRA, RXRB, RXRG,
RYK, SAFB, SAFB2, SART3, SEC13, SEH1L, SETD1A, SETD1B, SF3B1, SFPQ, SIK1, SMAD1, SMAD2, SMAD3, SMAD4, SMAD5, SMAD6, SMAD7, SMARCC1, SMARCC2, SNIP1, SNRNP70, SNRPA, SPI1, SRC,
SREBF1, SREBF2, SREK1, SRPK1, SRPK2, SRSF1, SRSF11, SRSF7, STAG1, STAG2, STAT1, STAT3, STAT5B, STAT6, STK11, STK36, STK38, STK4, STRAP, STUB1, SUPT5H, SYNCRIP, SYVN1, TAF15, TAF1C,
TAF3, TAF5, TAF5L, TAL1, TAOK2, TARDBP, TBK1, TBP, TCF12, TCF3, TEC, TEP1, TFAP4, TFDP1, TFE3, TGFB1I1, TGFBR1, TGFBR2, THRA, THRB, TNK2, TOPORS, TP53, TP53RK, TP63,
TP73, TRAF2, TRAF6, TRIB3, TRIM21, TRIM24, TRIM27, TRIM28, TRIM33, TRIM39, TRIM59, TRIM62, TRIM8, TRIP12, TRIP6, TRRAP, TSC2, TSSK1B, TTC3, TTK, TWIST1, TWIST2, U2AF2, UBE4B, UHRF1,
UHRF2, UNKL, USF2, USP39, USP49, USP9X, VDR, VRK1, VRK2, WAPL, WDHD1, WDR17, WDR26, WDR33, WDR48, WDR5, WDR77, WDR82, WEE1, XPO1, ZCCHC14, ZFYVE9, ZMIZ1, ZMYND11, ZNF423,
ZNF521, ZYX
